GO term: Arp2/3 protein complex
Species: Gallus gallus
Database: Gene Ontology annotations
Description: A stable protein complex that contains two actin-related proteins, Arp2 and Arp3, and five novel proteins (ARPC1-5), and functions in the nucleation of branched actin filaments.
Identifier: GO:0005885
Parent terms: is a protein-containing complex; part of actin cytoskeleton
Aspect: cellular component
Evidence codes: IBA biological aspect of ancestor; IEA electronic annotation; ISS sequence or structural similarity

Genes annotated directly (5):
- ACTR2 (ARP2 actin related protein 2): part of, ISS; IBA
- ACTR3 (ARP3 actin related protein 3 homolog): part of, ISS; IBA
- ARPC3 (actin related protein 2/3 complex subunit 3): part of, IEA
- ARPC4 (actin related protein 2/3 complex subunit 4): part of, IEA
- ARPC5 (actin related protein 2/3 complex subunit 5): part of, IEA

Genes annotated directly: part of, IEA; IBA (4):
ARPC1A, ARPC1B, ARPC2, ARPC5L
